Gene list: Eating disorder symptom
Species: Homo sapiens
Database: Enrichr library DisGeNET
Set type: genes associated with a disease
Resource: https://www.disgenet.org

Genes (10):
AVP, SLC6A4, ATP8A2, HTR1A, DRD4, AVPR1A, MC4R, NT5C1B, COMT, IGF2
